glucose mediated signaling pathway
Mus musculus, Gene Ontology annotations

The process in which a change in the level of mono- and disaccharide glucose trigger the expression of genes controlling metabolic and developmental processes.

Identifier: GO:0010255
Synonyms: glucose mediated signalling
Parent terms: is a hexose mediated signaling; part of cellular response to glucose stimulus
Aspect: biological process
Evidence codes: IDA direct assay; IEA electronic annotation; IMP mutant phenotype; ISO sequence orthology; ISS sequence or structural similarity

Genes annotated directly (7):
- Adcy8 (adenylate cyclase 8): involved in, IMP PMID:25403481; ISS; ISO; IEA
- Ager (advanced glycosylation end product-specific receptor): involved in, IEA; ISO
- Foxa2 (forkhead box A2): involved in, IDA PMID:11875061
- Mlxipl (MLX interacting protein-like): involved in, IDA PMID:18591247
- Pdx1 (pancreatic and duodenal homeobox 1): involved in, ISO; IEA
- Usf1 (upstream transcription factor 1): involved in, IMP PMID:9890958; IEA; ISO
- Usf2 (upstream transcription factor 2): involved in, IMP PMID:9890958; IEA; ISO
